Organism: Aspergillus nidulans FGSC A4
Source: Gene Ontology annotations
Aspect: molecular function
Evidence codes: IEA electronic annotation

Genes annotated directly (1):
- dph5: enables, IEA

GO term: diphthine methyl ester synthase activity
Catalysis of the reaction: 2-[(3S)-amino-3-carboxypropyl]-L-histidyl-[translation elongation factor 2] + 4 S-adenosyl-L-methionine = diphthine methyl ester-[translation elongation factor 2] + 3 H+ + 4 S-adenosyl-L-homocysteine.
Identifier: GO:0141133
Parent terms: is a protein methyltransferase activity; is a S-adenosylmethionine-dependent methyltransferase activity
